Ectropion
Homo sapiens, Human Phenotype Ontology gene annotations

An outward turning (eversion) or rotation of the eyelid margin.

Identifier: HP:0000656
Synonyms: Eyelid turned out
Parent terms: is a Abnormal eyelid morphology
Child terms with annotated genes: Ectropion of lower eyelids (10); Eversion of lateral third of lower eyelids (8); Cicatricial ectropion (11)

Genes with this phenotype in their diseases (63):
- AARS1 (alanyl-tRNA synthetase 1): Trichothiodystrophy (ORPHA:33364, occasional)
- ABCA1 (ATP binding cassette subfamily A member 1): Tangier disease (OMIM:205400); Tangier disease (ORPHA:31150, frequent)
- ABCA12 (ATP binding cassette subfamily A member 12): autosomal recessive congenital ichthyosis 4B (OMIM:242500, 3/12); Harlequin ichthyosis (ORPHA:457, very frequent); autosomal recessive congenital ichthyosis 4A (OMIM:601277, 14/15); 2 more
- ABHD5 (abhydrolase domain containing 5, lysophosphatidic acid acyltransferase): Dorfman-Chanarin disease (OMIM:275630); Neutral lipid storage disease with ichthyosis (ORPHA:98907, frequent)
- ALOX12B (arachidonate 12-lipoxygenase, 12R type): autosomal recessive congenital ichthyosis 2 (OMIM:242100, 7/8); Congenital ichthyosiform erythroderma (ORPHA:79394, very frequent); Lamellar ichthyosis (ORPHA:313, frequent)
- ALOXE3 (arachidonate epidermal lipoxygenase 3): autosomal recessive congenital ichthyosis 2 (OMIM:242100, 7/8); autosomal recessive congenital ichthyosis 3 (OMIM:606545, 2/11); Congenital ichthyosiform erythroderma (ORPHA:79394, very frequent); 1 more
- AMOTL1 (angiomotin like 1): craniofaciocardiohepatic syndrome (OMIM:621192, 2/2)
- APC (APC regulator of Wnt signaling pathway): Cenani-Lenz syndrome (ORPHA:3258, occasional)
- ASPRV1 (aspartic peptidase retroviral like 1): Lamellar ichthyosis (ORPHA:313, frequent)
- CARD14 (caspase recruitment domain family member 14): familial pityriasis rubra pilaris (OMIM:173200, occasional)
- CARS1 (cysteinyl-tRNA synthetase 1): Trichothiodystrophy (ORPHA:33364, occasional)
- CCDC47 (coiled-coil domain containing 47): trichohepatoneurodevelopmental syndrome (OMIM:618268, 2/4)
- CD28 (CD28 molecule): Sézary syndrome (ORPHA:3162, occasional)
- CERS3 (ceramide synthase 3): autosomal recessive congenital ichthyosis 9 (OMIM:615023, 1/1); Congenital ichthyosiform erythroderma (ORPHA:79394, very frequent)
- CTCF (CCCTC-binding factor): CTCF-related neurodevelopmental disorder (OMIM:615502, 1/46)
- CTLA4 (cytotoxic T-lymphocyte associated protein 4): Sézary syndrome (ORPHA:3162, occasional)
- CYP4F22 (cytochrome P450 family 4 subfamily F member 22): Lamellar ichthyosis (ORPHA:313, frequent)
- DBR1 (debranching RNA lariats 1): xerosis and growth failure with immune and pulmonary dysfunction syndrome (OMIM:620510, 3/4); Trichothiodystrophy (ORPHA:33364, occasional)
- DDB2 (damage specific DNA binding protein 2): xeroderma pigmentosum group E (OMIM:278740); Xeroderma pigmentosum (ORPHA:910, occasional)
- DHODH (dihydroorotate dehydrogenase (quinone)): postaxial acrofacial dysostosis (OMIM:263750)
- EDN1 (endothelin 1): auriculocondylar syndrome 3 (OMIM:615706, 1/9)
- ERCC2 (ERCC excision repair 2, TFIIH core complex helicase subunit): Trichothiodystrophy (ORPHA:33364, occasional); xeroderma pigmentosum group D (OMIM:278730); Xeroderma pigmentosum (ORPHA:910, occasional)
- ERCC3 (ERCC excision repair 3, TFIIH core complex helicase subunit): Trichothiodystrophy (ORPHA:33364, occasional); Xeroderma pigmentosum (ORPHA:910, occasional)
- ERCC4 (ERCC excision repair 4, endonuclease catalytic subunit): Xeroderma pigmentosum (ORPHA:910, occasional)
- ERCC5 (ERCC excision repair 5, endonuclease): Xeroderma pigmentosum (ORPHA:910, occasional)
- ERCC6 (ERCC excision repair 6, chromatin remodeling factor): De Sanctis-Cacchione syndrome (OMIM:278800)
- FERMT1 (FERM domain containing kindlin 1): Kindler epidermolysis bullosa (ORPHA:2908, occasional)
- FLI1 (Fli-1 proto-oncogene, ETS transcription factor): Jacobsen syndrome (ORPHA:2308, occasional)
- FOXC2 (forkhead box C2): Lymphedema-distichiasis syndrome (ORPHA:33001, frequent); lymphedema-distichiasis syndrome (OMIM:153400, 2/43)
- FOXL2 (forkhead box L2): Blepharophimosis-ptosis-epicanthus inversus syndrome plus (ORPHA:572333, occasional)
- GATA1 (GATA binding protein 1): Congenital erythropoietic porphyria (ORPHA:79277, occasional)
- GBA1 (glucosylceramidase beta 1): Fetal Gaucher disease (ORPHA:85212, frequent)
- GTF2E2 (general transcription factor IIE subunit 2): Trichothiodystrophy (ORPHA:33364, occasional)
- GTF2H5 (general transcription factor IIH subunit 5): Trichothiodystrophy (ORPHA:33364, occasional); trichothiodystrophy 3, photosensitive (OMIM:616395, 1/1)
- IPO8 (importin 8): VISS syndrome (OMIM:619472, 1/9)
- ITGA6 (integrin subunit alpha 6): junctional epidermolysis bullosa with pyloric atresia (OMIM:226730); Junctional epidermolysis bullosa with pyloric atresia (ORPHA:79403, occasional)
- ITGB4 (integrin subunit beta 4): junctional epidermolysis bullosa with pyloric atresia (OMIM:226730); Junctional epidermolysis bullosa with pyloric atresia (ORPHA:79403, occasional)
- KRT10 (keratin 10): congenital reticular ichthyosiform erythroderma (OMIM:609165, 5/7)
- LIPN (lipase family member N): Lamellar ichthyosis (ORPHA:313, frequent)
- LRP4 (LDL receptor related protein 4): Cenani-Lenz syndrome (ORPHA:3258, occasional)
- MBTPS2 (membrane bound transcription factor peptidase, site 2): keratosis follicularis spinulosa decalvans, X-linked (OMIM:308800)
- MPLKIP (M-phase specific PLK1 interacting protein): Trichothiodystrophy (ORPHA:33364, occasional)
- NIPAL4 (NIPA like domain containing 4): autosomal recessive congenital ichthyosis 6 (OMIM:612281, occasional); Congenital ichthyosiform erythroderma (ORPHA:79394, very frequent); Lamellar ichthyosis (ORPHA:313, frequent)
- PLEC (plectin): junctional epidermolysis bullosa with pyloric atresia (OMIM:226730)
- PNPLA1 (patatin like domain 1, omega-hydroxyceramide transacylase): Congenital ichthyosiform erythroderma (ORPHA:79394, very frequent)
- POLH (DNA polymerase eta): xeroderma pigmentosum variant type (OMIM:278750)
- POLR3A (RNA polymerase III subunit A): Wiedemann-Rautenstrauch syndrome (OMIM:264090)
- PORCN (porcupine O-acyltransferase): Focal dermal hypoplasia (ORPHA:2092, very rare)
- RIPK4 (receptor interacting serine/threonine kinase 4): Bartsocas-Papas syndrome 1 (OMIM:263650, 3/4)
- RNF113A (ring finger protein 113A): Trichothiodystrophy (ORPHA:33364, occasional)
- RNU12 (RNA, U12 small nuclear): craniosynostosis-anal anomalies-porokeratosis syndrome (OMIM:603116)
- SDR9C7 (short chain dehydrogenase/reductase family 9C member 7): Congenital ichthyosiform erythroderma (ORPHA:79394, very frequent); Lamellar ichthyosis (ORPHA:313, frequent)
- SPINK5 (serine peptidase inhibitor Kazal type 5): Netherton syndrome (OMIM:256500, 1/2)
- SULT2B1 (sulfotransferase family 2B member 1): Congenital ichthyosiform erythroderma (ORPHA:79394, very frequent); Lamellar ichthyosis (ORPHA:313, frequent)
- TARS1 (threonyl-tRNA synthetase 1): Trichothiodystrophy (ORPHA:33364, occasional)
- TGM1 (transglutaminase 1): autosomal recessive congenital ichthyosis 1 (OMIM:242300, 16/17); Bathing suit ichthyosis (ORPHA:100976, frequent); Congenital ichthyosiform erythroderma (ORPHA:79394, very frequent); 1 more
- TNFRSF1B (TNF receptor superfamily member 1B): Sézary syndrome (ORPHA:3162, occasional)
- TWIST2 (twist family bHLH transcription factor 2): Barber-Say syndrome (OMIM:209885, 11/12); Barber-Say syndrome (ORPHA:1231, very frequent)
- UROD (uroporphyrinogen decarboxylase): Hepatoerythropoietic porphyria (ORPHA:95159, occasional)
- UROS (uroporphyrinogen III synthase): Congenital erythropoietic porphyria (ORPHA:79277, occasional)
- XPA (XPA, DNA damage recognition and repair factor): xeroderma pigmentosum group A (OMIM:278700); Xeroderma pigmentosum (ORPHA:910, occasional)
- XPC (XPC complex subunit, DNA damage recognition and repair factor): xeroderma pigmentosum group C (OMIM:278720); Xeroderma pigmentosum (ORPHA:910, occasional)
- ZFX (zinc finger protein X-linked): intellectual developmental disorder, X-linked, syndromic 37 (OMIM:301118, 1/18)

Further genes annotated to more specific terms (16):
- KDM6A (lysine demethylase 6A)
- CTNND1 (catenin delta 1)
- RNU5B-1 (RNA, U5B small nuclear 1)
- RNU2-2 (RNA, U2 small nuclear 2)
- CDC42 (cell division cycle 42)
- HNRNPK (heterogeneous nuclear ribonucleoprotein K)
- KMT2D (lysine methyltransferase 2D)
- ADNP (activity dependent neuroprotector homeobox)
- CDH1 (cadherin 1)
- GRIA3 (glutamate ionotropic receptor AMPA type subunit 3)
- RNF2 (ring finger protein 2)
- EFEMP1 (EGF-like fibulin extracellular matrix protein 1)
- DLX4 (distal-less homeobox 4)
- RNU4-2 (RNA, U4 small nuclear 2)
- MEGF8 (multiple EGF like domains 8)
- KMT2A (lysine methyltransferase 2A)
